Methylorubrum extorquens DM4: curated Gene Ontology annotations
Source: UniProt-GOA
Evidence codes: EXP inferred from experiment

homoserine O-succinyltransferase activity (molecular function, GO:0008899)
- metAS (Homoserine O-succinyltransferase): enables, EXP PMID:28581482
